Organism: Drosophila melanogaster
Source: Gene Ontology annotations
Aspect: molecular function
Evidence codes: IBA biological aspect of ancestor; IDA direct assay; IEA electronic annotation; IGI genetic interaction; IMP mutant phenotype

Genes annotated directly (11):
- CG10481 (uncharacterized protein): enables, IBA
- CG2901 (uncharacterized protein): enables, IBA
- CG7536 (uncharacterized protein): enables, IBA
- Dic1 (Dicarboxylate carrier 1): enables, IDA PMID:21130726
- Dic3 (Dicarboxylate carrier 3): enables, IDA PMID:21130726
- Mpcp1 (Mitochondrial phosphate carrier protein 1): enables, IGI with UniProtKB:P23641 PMID:37898376; IEA; IBA
- Mpcp2 (Mitochondrial phosphate carrier protein 2): enables, IDA PMID:37898376; IGI with UniProtKB:P23641 PMID:37898376; IEA; IBA
- NaPi-III (Na[+]-dependent inorganic phosphate cotransporter type III): enables, IEA
- NaPi-T (Na[+]-dependent inorganic phosphate cotransporter): enables, IEA
- Picot (picot): enables, IEA
- PXo (P[[i]]-sensitive XPR1 orthologue): enables, IMP PMID:37138087; IBA

Further genes annotated to more specific terms (3):
MFS16, SCaMC, dmGlut

GO term: phosphate transmembrane transporter activity
Enables the transfer of phosphate ions from one side of a membrane to the other, up its concentration gradient. The transporter binds the solute and undergoes a series of conformational changes. Transport works equally well in either direction and is driven by a chemiosmotic source of energy. Secondary active transporters include symporters and antiporters.
Identifier: GO:0005315
Synonyms: inorganic phosphate transmembrane transporter activity
Parent terms: is a secondary active transmembrane transporter activity
Child terms with annotated genes: sodium:phosphate symporter activity (2); organophosphate:phosphate antiporter activity (2)
